Gene set: positive regulation of gene expression (GO:0010628)
Species: Drosophila melanogaster
Database: FlyEnrichr library GO Biological Process GeneRIF Predicted zscore
Set type: genes predicted for the term from their co-expression with genes already linked to it

Genes (79):
Ada, Ada3, alpha-Cat, Apc2, aph-1, asun, Atg5, aurB, borr, Bub3, cact, Caf1-55, cav, Cbp80, Cdc6, CSN1b, CSN3, csul, Cul1, CycC, D, Dcp-1, Drice, Dronc, dUTPase,
ea, ebi, Fign, FLASH, fu, fzy, gammaTub23C, Gas41, Grip75, halo, HDAC1, HDAC3, Hel25E, Hen1, His2Av, Hmr, Hpf1, hpo, ix, Kdm4A, kuk, Lhr, Mad, mad2, mbt,
Mcm10, MRG15, mTTF, mtTFB2, Nek2, Pbp49, pea, pho, PQBP1, Sce, Septin5, slx1, Smn, smo, Snr1, SoYb, Spc25, spo, Su(H), Su(var)3-9, SuUR, Tctp, tgo, thoc5, Utx,
wls, YL-1, zen, ZIPIC
